Organism: Homo sapiens
Source: miEAA, NPInter mature

microRNAs (67):
hsa-miR-30b-3p hsa-miR-1303 hsa-miR-4305 hsa-miR-628-3p hsa-miR-524-3p hsa-miR-548u hsa-miR-146b-3p hsa-miR-3185 hsa-miR-30d-3p hsa-miR-29a-5p hsa-miR-127-3p hsa-miR-501-3p hsa-miR-154-3p hsa-miR-372-3p hsa-miR-485-3p hsa-miR-208a-3p hsa-miR-365a-3p hsa-miR-29b-1-5p hsa-miR-548c-3p hsa-miR-499a-3p hsa-miR-545-3p hsa-miR-323a-3p hsa-miR-649 hsa-miR-539-5p hsa-miR-629-3p
hsa-miR-30e-3p hsa-miR-3199 hsa-miR-3160-3p hsa-miR-135b-5p hsa-miR-92a-1-5p hsa-miR-1253 hsa-miR-29a-3p hsa-miR-335-3p hsa-miR-340-3p hsa-miR-520d-3p hsa-miR-155-3p hsa-miR-4500 hsa-miR-496 hsa-miR-4279 hsa-miR-4311 hsa-miR-299-3p hsa-miR-573 hsa-miR-671-3p hsa-miR-541-3p hsa-miR-337-3p hsa-miR-208b-3p hsa-miR-4291 hsa-miR-105-3p hsa-miR-3123 hsa-miR-1910-5p
hsa-miR-1290 hsa-miR-2116-3p hsa-miR-365b-3p hsa-miR-431-5p hsa-miR-492 hsa-miR-7-2-3p hsa-miR-186-3p hsa-miR-138-2-3p hsa-miR-200a-3p hsa-miR-148a-3p hsa-miR-497-3p hsa-miR-607 hsa-miR-146a-3p hsa-miR-9-3p hsa-miR-4458 hsa-miR-874-3p hsa-miR-654-3p

microRNA set: MYLK
